positive regulation of miRNA processing (GO:1903800)
Mus musculus, miEAA, GO Annotations indirect mature

microRNAs (6):
mmu-miR-17-5p, mmu-miR-20a-5p, mmu-miR-130b-3p, mmu-miR-29b-2-5p, mmu-miR-181b-5p, mmu-miR-106b-5p
